posteromedial visual area, layer 5
Mus musculus, Enrichr library Allen Brain Atlas

Set type: genes expressed above or below the brain average in a brain structure
Resource: http://www.brain-map.org/

Up-regulated or higher (301):
6430548M08Rik Abraxas1 Acsf3 Adam17 Adgrv1 Adnp Adrb1 Afap1l1 Ak2 Ap4s1 Arfip1 Arfip2 Arhgap17 Arhgap32 Arhgef3 Arl13b Arpc5l Arpp21 Atp12a Atp1a1 Atp6v1e2 Atpaf2 Bhlhe40 C10ORF107 C14ORF93
C17ORF53 C21ORF2 C2ORF70 C3ar1 C4ORF29 Ca5b Camp Capn10 Cbr3 Ccdc182 Ccdc39 Ccdc90b Ccl24 Ccn1 Cdc42ep3 Cdh12 Cdipt Cdk19 Cdkn1a Cds1 Cenpb Cercam CLEC18B Cnot3 Coch
Crybb1 Csta1 Cux2 Cxadr CXORF56 Cyb5rl Cyfip2 CYP2C18 Dact2 Dctn6 Ddx50 Dennd5b Dhh Hrh2 Dio2 Dkk3 Dll4 Dmrt2 Dsg1a Dusp3 Dusp6 Dvl2 Dync2i1 Egr1 Egr2
Eif3c Emx1 Enam Erf Etv2 Fadd Fam180a Fbxl12 Fgf1 Fgf23 Fgf5 Fos Fosb Frmd6 Frs2 Gadd45b Gadd45g Gale Galnt7 Glp2r Glt8d2 Gpam Gpank1 Gpr15 Gsc2
Gys2 Hacd2 Haus7 Hdac7 Herc4 Hes5 Hhipl1 HIST2H2BF Hkdc1 Hmgcr Hoxc12 Hrh1 Hsd17b6 Hsf1 Ica1l Ifitm3 Igsf9 Il18r1 Il1f10 Il4ra Irak1bp1 Irs2 Itgav Jpt2 Jsrp1
Kcnh5 Kcnmb3 Kcnq5 KIAA1107 KIAA1244 KIAA1462 Klf15 Klf4 Klf9 Klhl10 Lilra5 Litaf Lratd2 Lrg1 Lrig3 Lrp1 Lrrc19 Ltk Mapk4 Lpcat4 Meis3 Mitd1 Mnt Msrb3 Mto1
Mybl1 Myl4 Myocd Ncoa5 Nectin3 Nfix Nherf4 Nlrp2 Nmd3 Arc Nop53 Nptx2 Nr4a1 Nrk Nrxn1 Ntrk2 Nup160 Or1b1 Osbpl3 Otud6b Otx1 Pak5 Pak6 Pamr1 Paox
Pbk Pcdha12 Pcdha9 Pde3b Pdlim1 Per1 Pex11a Pfkm Phactr3 Phf21b Pigh Pik3r1 Pik3r5 Pim3 Pitx3 Pknox2 Plp2 Pnlip Pnmt Pole Polr2c Ppfibp2 Ppm1l Ppme1 Ppp1r12a
Pqbp1 Prag1 Prr16 Psd3 Psmc3 Psmc3ip Psmd4 Ptn R3hdm2 Rab11fip4 Rab14 Rac2 Raly Rbfa Rdm1 Rflnb Rfx1 Rfx4 Rhbdl2 Rhbdl3 Rnf20 Ror2 Rorb Rpp25 Rtbdn
SAA2-SAA4 Samd4 Sart1 Satb1 Satb2 Schip1 Scn1b Sec61b Senp7 Sf3b1 Sfxn3 Sgk2 Sgsm1 Sh3bp5l Sirt6 Slamf6 Slc10a1 Slc9a9 Smpd1 Snrnp25 Sox17 Sox18 Spag5 Spata20 Spats2l
Specc1l Srp68 Stk35 Stk40 Strbp Sumo2 Sun1 Syn1 Sypl2 Tab3 Taf4 Tanc2 Tbc1d22b Tg Tgfbr1 Ticam2 Tmem217 Tmem240 Tmem82 Tnfrsf13c Tnfrsf19 Tnrc18 Togaram1 Tram1l1 Trib1
Trim29 Trrap Ttbk1 Tuba1b Tusc1 Txlnb Ubtd2 Ubxn1 Ulk3 Unc13a Upb1 Upk2 Upk3b Usp43 Vgll4 Vil1 Vps13a Vps37d Xrcc1 Zbtb16 Zbtb45 Zdhhc16 Zfand3 Zfp74 ZNF606
Znrf1

Down-regulated or lower (300):
TAS2R41, Atp5pb, Arhgef10, Ret, Ppcs, Cdr2l, Fah, Apom, Bbox1, Zfp410, Adi1, Yif1a, Ctla4, Klhl17, Tppp3, Fndc5, Ddr1, Batf2, Cdk18, Riok1, Rcbtb2, Dennd1b, Dcaf10, Pax2, Garin5a,
Cnn3, Impa2, Cops5, Rps13, Tmc4, Mettl21a, Gpc3, Tmem128, Capza1, Ndufaf1, Anln, Dpysl3, Gpr62, Prlhr, Ccdc85a, Glo1, Qprt, Epm2aip1, Ldlr, Lss, Pcmtd1, Mepce, Sanbr, Htr2c, Hgfac,
C16ORF13, Aurkb, Usp54, Ldhd, Zfp474, Mag, Npc1, Nbas, Hopx, Pik3ap1, Als2, Rhbdf2, Evi2a, Slc25a17, Aimp2, Col11a1, Gstm2, Ndufa7, Ap4m1, Pdcl3, Nek5, Sh2d1b1, Hmga1, Dnaja4, Nrbp1,
Grhl2, Ccne2, Cab39l, Mrps23, Gpr37, Use1, Tmpo, Inpp5f, Gsto1, Fgl1, Top3a, Gfra1, C5ORF30, Retreg1, Ift52, Polr3e, Grb10, Galnt1, Slc38a1, Aif1l, Mrpl50, Mttp, Vps54, Txnip, Krtcap2,
Sfxn2, Idh2, Plcl1, Eml6, Carmil3, Nobox, Zng1, Nfu1, Radil, Psapl1, Cmpk1, Slc16a4, Srbd1, Fhad1, Dgkq, Rcsd1, Osbpl1a, Gemin5, Tbrg4, Snx22, Rpl18a, Pik3r4, Lrrc49, Arf6, Zxdc,
Trmt11, Plbd1, Akap8, Ssr1, Mrps22, Kcnj13, Inpp4b, Myom2, Gtf2i, Lsm2, Tbxas1, Sec24d, Bbs7, Spag6, Prkdc, Fosl1, Qdpr, Nsfl1c, Aaas, Dync2h1, Fastkd2, Mylk, Chst2, Tcta, Ache,
Eif2ak1, Septin4, C4ORF33, Abhd3, Amy2b, Hpse2, C1ORF85, Ppih, Nhs, Mgarp, Hsd17b10, Nipal4, Tanc1, Rimkla, Dync1h1, Shq1, Akr1b10, Dtd1, Rad54l, Adcy5, Abhd4, Mtif2, Kctd9, Kif13b, Tcf15,
Rpp21, B3galt5, Scpep1, Sar1b, Ampd3, Scand1, C14ORF166, Cmtm5, Myo3b, Caprin1, Gkap1, Tfpi, Me2, Btk, Kcnk7, Gask1a, Ostc, Kdm5d, Spats1, Adcy10, Nudt1, Rorc, Slc6a9, Lrrc27, Tmem52,
Cacng5, Sema5a, Timcc, Rpl30, Cxcl10, Lsm10, Fxr1, Zbtb20, Adgrg1, Pdgfrl, Adamts12, C14ORF39, Plk3, Pink1, Sema3d, Immt, Flt1, Plekhf2, Pla2g6, Haus8, Slc45a1, Adam28, Dnajb4, Fbxl4, Ube2q2,
Plekhn1, C12ORF10, Vps11, Nmb, Dennd5a, Sfn, Fads1, Pbx1, Shmt1, Snapc2, Tufm, Dlk1, Gmps, Entpd3, Idnk, Bcs1l, Ankrd55, H1f8, Accs, Rfxank, Tpp2, Itpk1, Rhog, Dbi, P4ha2,
UGT1A4, Epn3, Pecr, Endod1, Slc5a3, Glp1r, Calr3, Pofut2, Slc6a19, Cd5l, Lgals8, Pknox1, Rasgrp3, Mpnd, Slc17a6, Abcg2, Tmem125, Sgpp1, Mia2, Crat, Dck, Gtf3c5, Nts, C20ORF96, Tubb4a,
Bpnt2, Ndst4, Prelid3b, Pcbp3, Morc3, Msx2, Adamts5, Nrf1, Get1, Tmem63a, Rps12, Klhl24, Tgds, Plg, Ano4, Samhd1, Ngdn, C12ORF56, Vsig8, Me1, Cd74, Txndc5, Gpr137, Rfk, Iscu
